iModulon: niacin-transport iModulon
Species: Sulfolobus acidocaldarius DSM 639
Database: iModulonDB, dataset modulome
Category: Vitamin B
Method: independent component analysis of an RNA expression compendium
Expression variance explained: 2.41%

Member genes:
- naiP (SACI_RS04230): MFS transporter [Carbohydrate transport and metabolism]
- Saci_1047 (SACI_RS05000): hypothetical protein
- Saci_1048 (SACI_RS05005): DUF504 domain-containing protein [Function unknown]
- xylE_2 (SACI_RS10120): MFS transporter [Carbohydrate transport and metabolism]
